Disease: Sandhoff Disease, Infantile Type
Species: Homo sapiens
Database: Rat Genome Database disease ontology annotations
Identifier: DOID:9003926
Synonyms: Infantile Sandhoff Disease
Parent terms: is a Sandhoff disease
Evidence codes: IAGP association of genotype and phenotype

Genes annotated directly (1):
- HEXB (hexosaminidase subunit beta): IAGP from ClinVar; IAGP from ClinVar PMID:18758829; IAGP from ClinVar PMID:28492532
